PROX2 (prospero homeobox 2)
Homo sapiens, ChEA3 tissue library, brain

Content: genes co-expressed with the factor in samples of this tissue

Co-expressed genes (300):
RP4-687K1.2, GOLGA8CP, BNIP3P38, RP11-507D14.4, RBM17P3, DOCK11, CENPF, RPL17P40, CLN5, NOSTRIN, RP11-3K24.1, GNRHR, AC008072.1, CEP192, ZNF626, GOLGA8F, OR51H1, STX8P1, LLNLF-191C12.1, LRRC28, LRRC10, OR13C1P, GALR1, LRRC37A14P, LINC02898,
KLRD1, DMXL1, RP13-395E19.4, BNIP3P35, FABP2, SLC30A2, INTS6, CTB-51E13.1, CLLU1, OCLN, OR1J1, HTN1, DDX10P1, GADL1, RP11-586E1.1, AF131215.1, ZC3H11D, NDUFA9P1, ERVW-1, CCDC73, TOPORS, RP11-484L7.2, ZNF615, RP11-382J24.2, ALPK1,
ASPM, RP1-138B7.4, AC109486.1, DAAM1, MGAT4C, EIF4E, MEIS3P2, ACSM2A, RP3-363L9.1, FAM117B, RTKN2, C8orf34, ACOT11, PPP6R3, CENPE, GRM6, ZKSCAN3, ZNF562, CYP4A22, TBC1D8, RPS15AP16, SLFN12L, ARHGAP15, CAPS2, SLF1,
PCBD2, C4BPB, ENTPD1, AC004076.7, RDH16, ASB3, CCDC125, RP11-568K15.1, CFAP69, BUB1, TCF23, CCDC14, ATP10B, MMS22L, XAF1, PARP15, CYSLTR1, ZNF589, GAPDHP57, CTD-2554C21.2, MCCC2, RP5-1063M23.3, SLC14A2, FEM1AP4, AL023806.1,
CLDN25, F2RL3, KANSL1L, MICE, ALG1L8P, CLEC4C, KYNU, TMC3, KCNE4, IGFL4, SCART1, NPHP3, SFTPB, CNGA2, RP11-109L13.5, AMD1P4, RP11-307A17.2, ZNF566, APOL4, TMEM212, NOX5, IKZF3, UBN2, TNFRSF9, CTC-421K24.1,
TCAF2, FRG2LP, PCDHA4, WDPCP, SLC35F5, RP5-1000K24.2, RPS6KA5, APCS, RGPD5, RP11-583F24.7, CYSLTR2, RP11-321E2.8, TMEM182, RP11-350G8.4, AKR1B15, PHIP, OR3D1P, G2E3, RP11-10O17.1, PTCD3, ARHGAP11B, RP11-539G18.1, IFNA5, ASH1L, KCNA7,
ADGRD1, TCAM1P, RP11-386I23.1, RP1-76C18.1, ANKRD36BP2, ORC4, RPAP2, LDHAL6CP, RP11-204E4.4, DUOX2, ZNF471, MYOM3, ASTN2, SLC16A7, ARID2, ZBTB10, SMG1P4, NCKAP1L, CCDC38, FSIP2, RP11-466J24.1, SOX4, ZNF638, SPATA6L, CHD9,
WTIP, MTPAP, ZNF519, MAP4K5, ANP32E, CFLAR, RP11-801G16.2, TIMM23B, SETMAR, KPNA5, EFCAB6, ABCA9, KLF8, DELEC1, TRAPPC3L, ZNF969P, LINC01347, PNISR, ZSCAN30, MORC4, IL5RA, RAPGEF6, RP11-749H20.3, FAM241A, ANLN,
TIGD1, AC002429.5, TCEA1P1, SHISA9, FRK, TMEM45A, PCMTD1, LHFPL5, MYLK3, NIBAN3, PDE6C, ZNF286B, ANKLE1, KMT2C, HTN3, RANBP17, CCDC122, ZC3H12C, ANKRD10, ZC2HC1A, OPRD1, PTBP2, RP11-490K7.4, THUMPD1, SLC5A12,
OPHN1, GOLGA2P5, RP1-20N2.7, BLOC1S6, PABPC1P11, GSTCD, APOL6, CCDC91, SLC5A1, MTCYBP14, BMS1P2, CCN5, NAIP, NDUFA3P2, CYB5R5, RP11-308D16.2, DYNAP, TOGARAM2, PUS7L, COLEC11, RP11-402K9.1, ANKRD28, ATP9B, VN1R81P, HACE1,
EYS, TTC3P1, PTPN7, SULT1B1, AC068044.1, PDE6A, FBXO33, TAS2R16, PCDHGA8, MATR3, XRCC4, NECTIN4, HERC4, FBXO15, KLHL24, CCDC15, OLA1P3, MIPOL1, CABP4, OPRM1, ZNF487, GPR65, GTSF1, C1orf56, RP11-536C10.3,
INTU, RP11-551L14.4, GPR4, POTEC, CATSPER2P1, RBM6, RP11-321E2.2, TPK1, UGT1A1, CSPG4P12, RP11-153M7.3, EPPIN, NOTO, CFAP54, ZNF665, ZBTB20, FAM47E, FBXO48, VNN3P, TPTEP1, ADGRD2, BMS1P1, SLC22A25, KIF14, SHISAL2A
